# GO0007512 adult heart development

Organism: Mus musculus
Source: miEAA, miRWalk GO mature

microRNAs (12):
- mmu-miR-181a-5p
- mmu-miR-1a-3p
- mmu-miR-206-3p
- mmu-miR-223-3p
- mmu-miR-24-3p
- mmu-miR-301b-3p
- mmu-miR-30e-5p
- mmu-miR-324-3p
- mmu-miR-340-5p
- mmu-miR-363-3p
- mmu-miR-425-5p
- mmu-miR-7b-5p
